GO term: VCP-NPL4-UFD1 AAA ATPase complex
Species: Homo sapiens
Database: Gene Ontology annotations
Description: A multiprotein ATPase complex required for the efficient dislocation of ER-lumenal degradation substrates, and their subsequent proteolysis by the proteasome. In budding yeast, this complex includes Cdc48p, Npl4p and Ufd1p proteins. In mammals, this complex includes a hexamer of VCP/p97 (a cytosolic ATPase) and trimers of each of its cofactors UFD1L and NPL4 (NPLOC4) (e.g. a 6:3:3 stoichiometry).
Identifier: GO:0034098
Synonyms: p97-Ufd1-Npl4 complex
Parent terms: is a membrane protein complex; is a endoplasmic reticulum protein-containing complex; part of endoplasmic reticulum membrane
Aspect: cellular component
Evidence codes: IBA biological aspect of ancestor; IDA direct assay; IEA electronic annotation; IPI physical interaction; ISS sequence or structural similarity; NAS non-traceable author statement; TAS traceable author statement

Genes annotated directly (9):
- AFG2B (AAA ATPase AFG2B): part of, IBA
- FAF1 (Fas associated factor 1): part of, IDA PMID:18775313
- FAF2 (Fas associated factor family member 2): part of, IDA PMID:18775313; NAS PMID:28819009
- NPLOC4 (NPL4 homolog, ubiquitin recognition factor): part of, IPI PMID:18775313; IPI PMID:20414249; IDA PMID:26471729; NAS PMID:28819009; 4 more
- RNF125 (ring finger protein 125): part of, IDA PMID:26471729; IBA
- UBXN1 (UBX domain protein 1): part of, IDA PMID:18775313; IPI PMID:18775313
- UBXN7 (UBX domain protein 7): part of, IDA PMID:18775313; IPI PMID:39329031
- UFD1 (ubiquitin recognition factor in ER associated degradation 1): part of, IPI PMID:18775313; IPI PMID:20414249; IDA PMID:26471729; NAS PMID:28819009; 4 more
- VCP (valosin containing protein): part of, TAS PMID:16186510; IPI PMID:18775313; IPI PMID:20414249; NAS PMID:28819009; 4 more
